Organism: Homo sapiens
Source: HGNC gene groups

Members (1):
- POLH (DNA polymerase eta)

Gene group: Zinc fingers UBZ3 CCHH-type
The UBZ domain adopts a classical C2H2 zinc-finger structure characterized by a β-β-α fold; there are 4 different types of UBZ zinc finger with this group representing the CCHH-type zinc finger found in polymerase eta. References: PMID:17304240.
Identifier: HGNC group 3390
Parent terms: subgroup of Ubiquitin-binding zinc fingers
